Organism: Candida albicans SC5314
Source: Gene Ontology annotations
Aspect: biological process
Evidence codes: IBA biological aspect of ancestor; IEA electronic annotation; IGI genetic interaction

Genes annotated directly (4):
- CNH1 (Cnh1p): acts upstream of or within, IGI with SGD:S000002447, SGD:S000004128, SGD:S000002446 PMID:10832630; IGI with SGD:S000002445, SGD:S000004128, SGD:S000002446, SGD:S000002447 PMID:11522287; IEA
- ENA2 (Na(+)-exporting P-type ATPase): involved in, IBA
- ENA21 (Ena21p): involved in, IBA
- NHX1 (bifunctional K:H/Na:H antiporter): acts upstream of or within, IEA

GO term: sodium ion transport
The directed movement of sodium ions (Na+) into, out of or within a cell, or between cells, by means of some agent such as a transporter or pore.
Identifier: GO:0006814
Synonyms: sodium transport
Parent terms: is a metal ion transport
